Gene list: ADAM33
Species: Homo sapiens
Database: Enrichr library BioPlex 2017
Set type: proteins that physically interact with the named protein or belong to its complex
Resource: http://bioplex.hms.harvard.edu/

Genes (36):
NOTCH3, HMOX1, PDF, LSR, ANKRD46, TMEM39B, SDF2L1, ZDHHC6, KCNJ8, FSTL1, CLSTN1, SEMA4F, TMEM67, TMBIM6, FBXO2, DGCR2, AMIGO1, TYW1, SLC27A3, LRP12, TOR3A, SOAT1, CISD3, ITGB5, EGFL7,
GALNT12, LRP5, TTC17, ADAM15, DHFR2, LRP6, ASB7, HLA-A, NETO2, HLA-C, MANEAL
